NFKB1
Homo sapiens, Harmonizome dataset Hub Proteins Protein-Protein Interactions

nuclear factor of kappa light polypeptide gene enhancer in B-cells 1. This gene encodes a 105 kD protein which can undergo cotranslational processing by the 26S proteasome to produce a 50 kD protein. The 105 kD protein is a Rel protein-specific transcription inhibitor and the 50 kD protein is a DNA binding subunit of the NF-kappa-B (NFKB) protein complex. NFKB is a transcription regulator that is activated by various intra- and extra-cellular stimuli such as cytokines, oxidant-free radicals, ultraviolet irradiation, and bacterial or viral products. Activated NFKB translocates into the nucleus and stimulates the expression of genes involved in a wide variety of biological functions. Inappropriate activation of NFKB has been associated with a number of inflammatory diseases while persistent inhibition of NFKB leads to inappropriate immune cell development or delayed cell growth. Two transcript variants encoding different isoforms have been found for this gene. [provided by RefSeq, Sep 2009] (NCBI Entrez Gene Database, 4790)

Link: http://www.ncbi.nlm.nih.gov/gene/4790
Set type: hub protein
Association: protein-hub protein associations from aggregated protein-protein interaction data
Measurement: association by data aggregation

Genes (218):
TUBB6, SPAG9, NCOA6, LYZ, IRF1, TRERF1, MYL6, ETS1, LIPB, FOS, SPTBN1, STUB1, AR, TUBB, HSPA5, TPR, COPB2, RIPK1, NFKBIZ, JUN, PIK3R2, IRF8, PURB, MAP3K8, HSPA1A,
HSPA9, RSF1, EEF1A2, MYH9, LYL1, CEBPB, PELP1, NOTCH1, RPS3, NKRF, E2F1, KPNA4, TSC22D3, MAP1LC3B, RPS8, HNRNPM, ACTG1, COMMD9, RAC2, PRKACA, ARSD, IRF2, INTS3, TNRC6B, NR3C1,
CARM1, PRKDC, STAT3, KPNA1, HSPA8, TNFSF11, SPI1, HMGB2, TUBB2B, AKAP8, ELF1, NFKBIA, C1orf52, COMMD5, UNC5CL, RUVBL2, IL2RA, TUBB4A, SLC25A5, SLC25A6, NCR3, NCF1, TNIP3, INTU, TNIP2,
TRIM3, GABARAPL2, CSNK2A1, DSP, PARP1, SERPING1, ATP5PF, HMGB1, COMMD7, CDK9, HMGA1, KLF5, HSPA6, PDCD11, STX8, NONO, ATF2, CFLAR, IRAK1BP1, ATF7, BAG2, TBK1, TP53BP1, TUBA3D, MAP1LC3A,
VIM, COMMD3, CTNNB1, ERCC6, HDAC2, POLR2A, TIMM50, IFNGR1, COMMD8, YBX3, ISG20, ZFP36, PSMD10, SUMO1, TXN, NCOR2, PALS2, HNRNPF, CHRNB1, SP1, RFC1, POLA1, RUVBL1, IKBKB, COMMD10,
GRB14, ESR1, EP300, MATR3, RBKS, BTRC, NKAIN2, COMMD1, DNAJA3, NFKBIE, PFAS, C1QBP, BRMS1, GALT, DDX46, HDAC1, NFKB1, DNAJA1, PCBD1, KPNA3, UBE2D3, IKBKG, RELB, BRCA1, PLD3,
COMMD4, COMMD2, BCR, MEN1, IKBKE, KAT5, PLK2, BCL3, STAT6, FBXW11, SPTAN1, REXO1L1P, CKB, CAD, PDE8A, SFPQ, MYH10, APLP2, HSP90AA1, JAKMIP1, ANXA4, NFKB2, TNIP1, CHUK, NFRKB,
IRF9, RELA, DPF2, HMGA2, CALM1, HEMC, HSP90AB1, ATF3, PLS3, COMMD6, NCOR1, G3BP2, VPS4A, SARAF, TAB2, TKTL1, DST, REL, CREBBP, MTPN, TRIP4, ELF3, NFKBIB, ZBTB9, SIN3A,
ITGB3BP, RAC3, CLTC, GSK3B, RXRA, MYL12A, BANP, PPP4C, UPP1, IL1R1, HDAC3, PSEN1, NOS2, UBE2K, HSPA1L, NCOA1, RAC1, CCAR2
